Organism: Homo sapiens
Source: ChEA3 tissue library, brain
Content: genes co-expressed with the factor in samples of this tissue

Co-expressed genes (300):
DLX1, DLX5, SOX4, CTD-3187F8.12, CRB1, BEST3, SP8, KRTAP13-2, RFTN2, OR5S1P, TCF12, XKR3, RP11-432M8.12, OR51A3P, GPR78, SNRPEP10, KLHDC8A, AL672296.1, ABCA1, ELOA2, ETV1, NKAIN1P1, ITGB8, REXO1L6P, RND3,
NKX2-1, ANGPTL1, IQCF3, SALL3, SOX9, SNRPGP10, SLC35F1, ELOA3BP, MAP3K1, GAD1, PFN2, EYA4, FAM110B, RP11-841C19.1, IGDCC4, SNTG1, SCGN, CDK6, SEMA5A, SRGAP2C, HAT1, GLCCI1, ARX, NPY, SRGAP2B,
MIR9-1HG, SNCAIP, REEP3, PROX1, SOX11, SOX6, PTPRZ1, C3orf70, MTSS1, CORO1C, CDCA7L, CRYZL1, CYP4F11, ROBO2, C6orf62, U2SURP, SDCBP, MOXD1, FABP7, DBI, CERS6, SH3BGRL, TCF4, RNF180, BROX,
MAGI1, USP32P3, PARP14, PDZRN3, DCX, OR2M3, TNC, SMOC1, FAM171B, DLX6, PDS5B, SLC10A4, RP11-460G11.2, ELOVL2, FOXG1, RP11-639E23.1, NHSL1, IL2RA, RUFY3, ARHGAP15, MYLKP1, CDCA7, CEP95, MAPK1IP1L, TRPC1,
HOPX, MYORG, LDHAL6CP, NCAN, PON2, GAPDHP52, STIM2, ARHGEF6, CIROZ, DDAH1, MARCHF6, RPL7AP6, TRIM33, PDGFRA, IGSF11, COL22A1, IFI44L, SUB1, ANKRD10, DPYSL2, ANKFN1, CYSLTR2, SEPTIN11, PCDHB11, RPS3AP50,
MPPED2, GABRQ, HIP1, CACNB2, CCNE2, RPL18P10, GGT6, DDX5, RDH16, PA2G4P1, MSANTD4, TDRD1, MAML2, FAUP2, ADAM9, TFF2, SLC15A2, TP53INP1, MARCKS, TFPI, LIMD1, CDC42SE2, VWA3B, GPD1, PLEKHH2,
RP11-624D20.1, RP11-330C7.3, ABCC13, DTX3L, VCAM1, ARL6IP1P3, TMEM182, DNAJC3, TSC22D2, ARID1B, PHACTR1, AP002962.1, PPP1CB, ANKLE1, FAM111A, SLITRK2, SEC14L6, ANKRD13C, WWTR1, FNIP1, ZNF93, SLC1A3, TRA2A, TECRL, ZFP14,
SRSF6, RANBP10, TFEC, LIPG, KCNRG, KDM5B, CHD9, TIGD1, NBPF10, FAM106C, RP11-343H5.4, TLK1, RAB31, RP11-777B9.4, ZNF254, AKR1B15, FCRL3, GAB1, KIR2DL4, CSNK1A1, B3GALT1, ARID2, CCND2, KLHL28, EEF1DP5,
TNKS, APOL6, KRT75, ZSCAN30, IPO9, ZNF44, BRCA2, NCOA3, BTBD18, AC133644.3, LSM12, CCDC88A, PARP15, BCHE, ZNF66, UBA6, NBPF14, CFAP69, MYO10, TMEM184A, MCOLN3, TIA1, JAKMIP2, RP11-10O17.1, RP11-119H12.4,
NFE2L3P1, RP3-449O17.1, RP1-168P16.3, POTEC, CLEC17A, LY9, ZNF286B, TOX3, RP11-1070A24.1, CNGA3, THRAP3, FOXO3, EEF1A1P11, TPK1, LRRTM3, PCMTD1, GNPDA1, LNPK, SEPTIN7, FGD3, LRRC3B, PRKD3, TBC1D23, OR8S1, SEC22B,
RP11-1070B7.3, RAP2C, F2RL3, FRYL, LIMA1, MON2, TRIB2, LRRN3, RP5-908D6.1, MOB1B, LHX8, RP11-749H20.3, RP11-781M16.1, ELMOD2, ZNF662, PTGIR, RC3H1, DNAJB7, ZEB1, RP11-468N14.11, PON3, FBXO11, PARP9, ROBO1, LLNLF-18A12.1,
ZNF812P, CTD-2015B23.2, SYNE2, RHOJ, SP4, IFI44, KAT6B, ZNF117, ESR2, DCLK2, ADAMTS3, WEE1, AK3P4, MDS2, KCNMB2, FMO5, RPL6P5, FKBP7, TAF7, METAP1D, HSPE1P13, DDX3X, CHURC1, NOTCH2, NLGN4X

Transcription factor: DLX2 (distal-less homeobox 2)
